# ROCK1 (Rho associated coiled-coil containing protein kinase 1)

Organism: Homo sapiens
Source: KEA3, Cheng.KSIN library
Content: kinase-substrate interactions compiled by Cheng and colleagues

Substrates (26):
ARHGAP35 EZR ARHGAP24 VIM MARCKS PTK2 DPYSL2 MAPK8IP3 SOX9 DAPK3 MYL9 PPP1R12A RND3 MYL12B H3C1 RDX LIMK2 GFAP PFN1 MSN LIMK1 PTEN DES PPP1R12B ADD1
FHOD1
